Organism: Drosophila melanogaster
Source: Gene Ontology annotations
Aspect: molecular function
Evidence codes: IBA biological aspect of ancestor; IEA electronic annotation; ISS sequence or structural similarity; TAS traceable author statement

Genes annotated directly (3):
- CG11811 (uncharacterized protein): enables, IEA; IBA
- dlg1 (discs large 1): enables, TAS PMID:10458610; TAS PMID:11117747; IEA
- sdt (stardust): enables, ISS PMID:11740559; ISS PMID:11740560

GO term: GMP kinase activity
Catalysis of the reaction: ATP + GMP = ADP + GDP.
Identifier: GO:0004385
Parent terms: is a nucleoside monophosphate kinase activity
